# IRF7 (interferon regulatory factor 7)

Organism: Homo sapiens
Source: RegNetwork

Targets (394):
AAMP, ABRA, ACYP2, ADAMTS5, ADGRF5, ADNP, AGPAT2, AHCY, ALDH16A1, AMIGO3, AMMECR1, AMTN, ANK2, ANKFY1, ANKHD1, ANKHD1-EIF4EBP3, APP, ARHGEF39, ARMC3, ART3, ARTN, ASTN2, ATF4, ATP5MK, ATXN7L3,
AXIN2, B2M, B3GALNT1, BATF2, BDNF, BLZF1, BST2, BSX, BTF3L4, CABP4, CACNA1F, CALHM6, CASS4, CASZ1, CATSPERQ, CCDC158, CCL5, CD48, CD80, CDC42EP3, CDH4, CDKL1, CENPI, CFAP53, CHMP5,
CHUK, CLIC4, CLSTN2, COA5, COL11A1, CPNE6, CREBBP, CRNDE, CRYBG1, CTRL, CTSA, CWC27, CXCL10, CXCL16, CXCR4, CYCSP52, CYTH3, DALRD3, DCAF12L1, DCAF6, DCST1-AS1, DDIAS, DDIT3, DDX11-AS1, DENND1B,
DENND2D, DLX1, DMD, DPCD, DPP8, DRD3, DRGX, E2F3, EBP, EFTUD2, EGOT, EP300, EPC2, EPM2AIP1, EPSTI1, ERBB2, ESRRG, ETFDH, ETV3, EXTL2, FAM229A, FAM53A, FAP, FBRS, FBXL19-AS1,
FBXL6, FCGR3A, FCGR3B, FEZF1, FKRP, FLJ38576, FOXD3, FOXO4, FOXP2, FRMPD2, FRMPD2B, GALM, GAPDH, GBX2, GCC2, GDNF, GFRA1, GLI3, GMPPB, GNA13, GPD1, GPR158, GPR88, GRINA, GRK6,
GYS1, H3-3B, HDIP1, HIPK2, HLTF-AS1, HMGN1, HOMER2, HOXC9, HOXD10, HOXD13, HSF5, IFI16, IFITM3, IFNA1, IFNA10, IFNA13, IFNA14, IFNA16, IFNA17, IFNA2, IFNA21, IFNA4, IFNA5, IFNA6, IFNA7,
IFNA8, IFNB1, IFNL1, IFNL2, IFNL3, IKBKE, IKBKG, IL12RB2, IL15RA, IL27, INAVA, INHA, INPP5K, IRAK1, IRF2, IRF3, ISG15, ISOC2, KANSL1, KAT14, KAT2A, KAT2B, KAT6B, KBTBD12, KCNB2,
KCNH5, KCNMB2, KIF13B, KIFC1, KIFC2, KIRREL3-AS3, KLF9, KLHL7, KRT2, LAMA5, LANCL1, LBX1-AS1, LGALS3BP, LHX4, LIN9, LINC00052, LINC00114, LINC00652, LINC01619, LINC02239, LMO1, LMX1A, LOC100270804, LOC646903, LRRC18,
LRRC19, LRRC41, LRRC4B, LRRC4C, LRRC8C-DT, LRRFIP1, LSM1, MAF1, MAP2, MAVS, MBD3L1, MEIS1-AS3, MIR1307, MIR191, MIR203B, MIR22, MIR3158-1, MIR3605, MIR3938, MIR425, MIR4708, MIR4785, MIR548AA1, MIR5584, MIR568,
MIR5690, MITF, MKLN1, MNDA, MOSMO, MSANTD2, MYD88, NBEAL1, NDUFA13, NDUFS4, NECTIN3, NEK4, NEK7, NKX2-1, NLGN1, NME7, NR1H4, NRAP, NUDT11, NUTF2, OBSL1, OR5AK2, ORC2, OSBPL3, OSM,
OTC, OTX2-AS1, OXR1, PABIR1, PARD3, PARP8, PCDHB4, PCDHB7, PCDHB8, PIAS4, PIEZO1, PIK3R5, PITX2, PLEKHO1, PLXNA4, PLXNC1, PML, PNPT1, POMT1, PPP1R3D, PRDM13, PRDM16, PRDM8, PSMA4, PSMB10,
PSMB8-AS1, PSMB9, PSMC5, PSME2, QKI, RAB8A, RAD51AP1, RAPGEF4, RAPH1, RBBP5, RBL1, RBMS1, RCN1, REEP3, RIOK2, RNASE13, RPA2, RPL23A, RPL30, RSF1, RUNX1T1, SALL1, SAMD1, SAMD8, SAT2,
SCARB2, SCARNA9L, SEC14L3, SEPTIN1, SHFL, SIGLEC1, SIPA1L1, SLC25A28, SMARCE1, SMIM43, SNORA30, SNORA3B, SNORA72, SNORD11, SNORD127, SNORD42A, SNORD42B, SNORD4A, SNORD4B, SNORD90, SNPH, SNX14, SOCS1, SOWAHD, SP110,
SP8, SPATA17, SPP1, SPRY1, SSRP1, STARD8, STK4, STX4, SUPT4H1, TADA3, TAF8, TAP1, TAPBP, TBK1, TBR1, TCF12, TCF15, TCF24, TDRD7, TENT5A, TENT5C, TGFBI, TGFBR2, THBS1, THEM6,
TICAM1, TICAM2, TLCD2, TLX2, TMEM140, TMEM190, TMEM256, TMEM256-PLSCR3, TMPRSS13, TNRC18, TOR2A, TPBGL, TPPP2, TRAF6, TRIM33, TRIM54, TRIP12, TRMT6, TSC22D1-AS1, TTC41P, TUBGCP4, TWIST2, UBE2U, ULK1, UPP2,
USB1, USP18, USP2-AS1, VCPIP1, VIT, WBP4, WDR44, WDR6, ZBED5-AS1, ZBP1, ZBTB20, ZEB1, ZMIZ1-AS1, ZNF366, ZNF385A, ZNF436, ZNF521, ZNF691, ZNFX1
